PMC3328452 F8
Homo sapiens, Enrichr library PFOCR Pathways 2023

Study: PMC3328452
Set type: genes read from a pathway figure of a published paper
Resource: https://pfocr.wikipathways.org/

Genes (19):
ACTB ACTR3 AGT APP CAPG DLST ENO1 ENO1B KCNMA1 NAPA NAPB NEFH PDIA3 PGAM1 PHB1 SEPTIN2 TBATA TUBA1A TUBB
